Organism: Homo sapiens
Source: Enrichr library Cancer Cell Line Encyclopedia
Set type: genes highly expressed in a cancer cell line relative to other lines
Resource: https://portals.broadinstitute.org/ccle/home

Genes (109):
- KRT6C (keratin 6C)
- LAMA3 (laminin subunit alpha 3)
- FBXO3 (F-box protein 3)
- LOC100506553
- DLX4 (distal-less homeobox 4)
- LOC284023
- LY6D (lymphocyte antigen 6 family member D)
- CCL27 (C-C motif chemokine ligand 27)
- GJB6 (gap junction protein beta 6)
- PADI3 (peptidyl arginine deiminase 3)
- ELP4 (elongator acetyltransferase complex subunit 4)
- NEMP2 (nuclear envelope integral membrane protein 2)
- FCF1 (FCF1 rRNA-processing protein)
- LILRA4 (leukocyte immunoglobulin like receptor A4)
- TRAF6 (TNF receptor associated factor 6)
- SOX15 (SRY-box transcription factor 15)
- CSTF3 (cleavage stimulation factor subunit 3)
- MAB21L3 (mab-21 like 3)
- CFAP57 (cilia and flagella associated protein 57)
- CALML5 (calmodulin like 5)
- SPRR1A (small proline rich protein 1A)
- FZD10 (frizzled class receptor 10)
- ENPP7 (ectonucleotide pyrophosphatase/phosphodiesterase 7)
- KRT6A (keratin 6A)
- SPAG8 (sperm associated antigen 8)
- KRT1 (keratin 1)
- KRT74 (keratin 74)
- TBX1 (T-box transcription factor 1)
- KCNJ15 (potassium inwardly rectifying channel subfamily J member 15)
- H1-1 (H1.1 linker histone, cluster member)
- PDHA2 (pyruvate dehydrogenase E1 subunit alpha 2)
- TPCN2 (two pore segment channel 2)
- TNNT3 (troponin T3, fast skeletal type)
- FAM238C (family with sequence similarity 238 member C)
- KRT24 (keratin 24)
- PTH2R (parathyroid hormone 2 receptor)
- TSBP1 (testis expressed basic protein 1)
- LOC100505659
- KANK3 (KN motif and ankyrin repeat domains 3)
- SPRR1B (small proline rich protein 1B)
- LOC440173
- LOC100507033
- MAGEA4 (MAGE family member A4)
- TKTL2 (transketolase like 2)
- KRT9 (keratin 9)
- TAC4 (tachykinin precursor 4)
- DNAJC24 (DnaJ heat shock protein family (Hsp40) member C24)
- GBP6 (guanylate binding protein family member 6)
- PRB1 (proline rich protein BstNI subfamily 1)
- LOC100505839
- APRG1 (APRG1 tumor suppressor candidate)
- DSG3 (desmoglein 3)
- SERPINB13 (serpin family B member 13)
- MPPED2 (metallophosphoesterase domain containing 2)
- SEL1L (SEL1L adaptor subunit of SYVN1 ubiquitin ligase)
- TPRXL (tetrapeptide repeat homeobox like (pseudogene))
- IMMP1L (inner mitochondrial membrane peptidase subunit 1)
- DSC3 (desmocollin 3)
- KRT14 (keratin 14)
- QSER1 (glutamine and serine rich 1)
- ALOX12 (arachidonate 12-lipoxygenase, 12S type)
- KHDC1L (KH domain containing 1 like)
- SLC52A1 (solute carrier family 52 member 1)
- SPRR2G (small proline rich protein 2G)
- CAPRIN1 (cell cycle associated protein 1)
- GARIN4 (golgi associated RAB2 interactor family member 4)
- HSD17B3 (hydroxysteroid 17-beta dehydrogenase 3)
- CXCL14 (C-X-C motif chemokine ligand 14)
- PDHX (pyruvate dehydrogenase complex component X)
- TMPRSS11D (transmembrane serine protease 11D)
- LTO1 (LTO1 maturation factor of ABCE1)
- DLL1 (delta like canonical Notch ligand 1)
- NEFM (neurofilament medium chain)
- SERPINB3 (serpin family B member 3)
- PTGR2 (prostaglandin reductase 2)
- SMC1B (structural maintenance of chromosomes 1B)
- PAPLN (papilin, proteoglycan like sulfated glycoprotein)
- LOC254559
- LOC100505983
- TP63 (tumor protein p63)
- B3GAT1-DT (B3GAT1 divergent transcript)
- GSDMC (gasdermin C)
- SULT1E1 (sulfotransferase family 1E member 1)
- CAPNS2 (calpain small subunit 2)
- CCN6 (cellular communication network factor 6)
- FHAD1 (forkhead associated phosphopeptide binding domain 1)
- MROH2A (maestro heat like repeat family member 2A)
- TRAV8-1 (T cell receptor alpha variable 8-1)
- IRX4 (iroquois homeobox 4)
- FAT2 (FAT atypical cadherin 2)
- LINC00294 (long independently transcribed non-coding RNA 294)
- VPS37A (VPS37A subunit of ESCRT-I)
- SLC24A4 (solute carrier family 24 member 4)
- KRT5 (keratin 5)
- ZFP42 (ZFP42 zinc finger protein)
- PRRG4 (proline rich and Gla domain 4)
- CLCA2 (chloride channel accessory 2)
- LOC100506999
- TNNI2 (troponin I2, fast skeletal type)
- IGSF10 (immunoglobulin superfamily member 10)
- SNORD8 (small nucleolar RNA, C/D box 8)
- DSPP (dentin sialophosphoprotein)
- CREG2 (cellular repressor of E1A stimulated genes 2)
- CERS3 (ceramide synthase 3)
- LOC127841
- TSPEAR-AS1 (TSPEAR antisense RNA 1)
- PCDHB13 (protocadherin beta 13)
- C1QTNF4 (C1q and TNF related 4)
- ACTL8 (actin like 8)

Set: A253 SALIVARY GLAND
